microtubule-based process
Drosophila melanogaster, Gene Ontology annotations

Any cellular process that depends upon or alters the microtubule cytoskeleton, that part of the cytoskeleton comprising microtubules and their associated proteins.

Identifier: GO:0007017
Parent terms: is a cellular process
Child terms with annotated genes: microtubule cytoskeleton organization (382); microtubule-based movement (239); oocyte microtubule cytoskeleton polarization (19); microtubule organizing center organization (88); spindle elongation (20); spindle midzone assembly (13)
Aspect: biological process
Further genes annotated only to more specific terms: 505
Evidence codes: IEA electronic annotation; IMP mutant phenotype; NAS non-traceable author statement; TAS traceable author statement

Genes annotated directly (6):
- awd (abnormal wing discs): involved in, IMP PMID:2175255
- Eb1 (Eb1): involved in, TAS PMID:12867052
- Lk6 (Lk6 kinase): involved in, IMP PMID:9044051
- mgr (merry-go-round): involved in, IMP PMID:22451918
- Pp4-19C (Protein phosphatase 19C): involved in, IMP PMID:9570751
- shot (short stop): involved in, NAS PMID:10936444

Genes annotated directly: involved in, IEA (18):
alphaTub67C, alphaTub84B, alphaTub84D, alphaTub85E, betaTub56D, betaTub60D, betaTub65B, betaTub85D, betaTub97EF, Cdlc2, CG7794, CG8407, ctp, DCTN2-p50, gammaTub23C, gammaTub37C, Kap3, Lis-1
